Disease: hemorrhagic disease
Species: Caenorhabditis elegans
Database: Alliance of Genome Resources disease annotations
Description: Spontaneous or near spontaneous bleeding caused by a defect in clotting mechanisms (BLOOD COAGULATION DISORDERS) or another abnormality causing a structural flaw in the blood vessels (HEMOSTATIC DISORDERS).
Identifier: DOID:2213
Synonyms: ABNORMAL BLEEDING; hemorrhagic diatheses; hemorrhagic diathesis; hemorrhagic disorder; hemorrhagic disorders
Parent terms: is a blood coagulation disease
Child terms with annotated genes: alpha-2-plasmin inhibitor deficiency (4); disseminated intravascular coagulation (11); factor VIII deficiency (8); factor XIII deficiency (1); factor V deficiency (4); blood platelet disease (96); factor X deficiency (1); congenital afibrinogenemia (2); purpura (27); vascular hemostatic disease (161); Wiskott-Aldrich syndrome (2)
Evidence codes: IEA electronic annotation

Associated genes (2):
- srp-2 (Serpin domain-containing protein): implicated via orthology, IEA based on SERPINE1 (Hsa)
- srp-8 (Serpin domain-containing protein): implicated via orthology, IEA based on SERPINE1 (Hsa)

Further genes annotated to more specific terms (259):
act-4, cyp-35C1, srp-3, cyp-33E2, cyp-33C5, stt-3, cht-1, F02D8.4, F55A11.1, aat-1, cyp-34A2, pgp-9, rap-1, pag-3, tag-290, fkb-7, ctl-3, atn-1, C45B11.6, cyp-36A1, cec-1, sqv-6, ercc-1, cua-1, rcs-1,
M57.2, gale-1, cyp-33C9, chil-17, ptpn-22, scav-3, cyp-34A8, C54D10.10, sem-4, ccm-3, fln-1, W09G3.6, nmy-2, cyp-35A3, acn-1, pat-3, gst-25, cyp-34A7, F43C11.8, F11E6.8, cyp-14A2, cyp-33A1, C27A7.3, F46H5.4, xdh-1,
ccz-1, C16D9.6, dbr-1, cyp-33D1, F56A4.3, gpx-4, tba-4, gck-1, egl-21, cyp-33C7, zig-2, wht-5, cku-80, cdc-42, let-268, aex-6, cyp-35D1, cyp-33C1, paf-1, cyp-33C8, ZK1240.1, hap-1, ZK1240.2, kxd-1, lig-4,
exos-2, cyp-35A5, cyp-33C3, tbb-1, rnp-4, mrp-2, cyp-35B3, elt-2, pgp-14, kri-1, T04F3.4, wht-4, ZK1240.9, sqv-3, pgp-1, chil-13, xpd-1, mec-7, zig-4, sax-3, sqv-2, chil-23, snpn-1, tba-5, gst-10,
nono-1, gst-1, unc-76, act-2, sod-2, dog-1, cyp-33D3, gpx-5, nhl-2, cyp-23A1, tyms-1, blos-2, glo-1, T06A4.1, nmy-1, cyp-35B1, stim-1, chil-8, paf-2, ost-1, wshc-4, let-60, scav-5, rgef-1, tba-6,
mrp-1, gst-41, cyp-33C6, pgp-12, ctl-1, enpp-1, cyp-14A5, tba-2, mthf-1, mec-1, poml-3, glp-1, gst-23, cyp-14A3, scav-4, cyp-35A1, poml-4, adt-1, scav-2, cyd-1, ensh-1, dpyd-1, try-3, dis-3, C18E9.7,
maf-1, C29E4.14, ver-1, cyp-35B2, T15B7.1, wht-2, ver-4, cyc-2.1, aat-3, cyp-34A6, sod-3, pgp-4, cyp-33E1, let-805, mrp-7, cyp-34A5, ctl-2, apb-3, blos-1, vps-33.1, orai-1, Y55F3BR.2, ZK1240.3, cyc-2.2, chil-2,
wht-6, chil-11, mtrr-1, pgp-7, gad-3, daf-18, metr-1, W01C8.5, Y73B6BL.289, zig-3, wht-1, pat-2, C28G1.6, sma-6, scav-6, cyp-35A4, sli-1, ile-1, elt-1, hxk-3, apd-3, ast-1, cpd-2, mec-6, tba-8,
cyp-33B1, lin-12, glo-2, chil-18, dsbn-1, sma-4, cyp-33C2, tba-1, chil-24, F15E6.6, scav-1, pgp-5, poml-2, tbb-2, lev-11, tbb-4, srp-7, F56A4.4, dep-1, cyp-35A2, tba-9, kin-1, cyp-34A10, ben-1, wht-8,
pgp-6, W01A11.1, cyp-33C11, pgp-3, cyp-34A1, zmp-5, cyp-33C4, mlt-11, pgp-2, arx-3, crt-1, hxk-2, age-1, wip-1, cyp-33C12, zipt-13, Y45G12C.3, gpx-3, srp-6, npp-9, src-1, cyp-34A9, dach-1, ver-3, src-2,
vab-1, act-1, tba-7, mec-12, chil-15, mrck-1, zig-10, trt-1, pgp-8
